Disease: metabolic dysfunction and alcohol associated liver disease
Species: Homo sapiens
Database: Rat Genome Database disease ontology annotations
Description: A steatotic liver disease characterized by at least one of five specified cardiometabolic risk factors and elevated alcohol consumption. This disease is distinguished from MASLD by increased alcohol consumption and from ALD by the evidence of one or more of the specified cardiometabolic risk factors. The five cardiometabolic risk factors are: (1) higher than normal body mass index or waist circumference; (2) higher than normal serum glucose or glycated hemoglobin level, or type 2 diabetes; (3) higher than normal blood pressure or hypertensive treatment; (4) higher than normal plasma triglycerides or lipid lowering treatment; and (5) lower than normal plasma high-density lipoprotein cholesterol.
Identifier: DOID:0070508
Synonyms: Alcoholic Fatty Liver; alcoholic steatohepatitis; metabolic dysfunction and alcohol related liver disease; MetALD
Parent terms: is a alcohol-associated liver disease; is a steatotic liver disease
Evidence codes: EXP inferred from experiment; IAGP association of genotype and phenotype; IEP expression pattern; ISO sequence orthology

Genes annotated directly (57):
- SREBF1 (sterol regulatory element binding transcription factor 1): treatment, ISO PMID:24814604
- BIRC3 (baculoviral IAP repeat containing 3): IEP PMID:29307797
- DNMT1 (DNA methyltransferase 1): ISO PMID:22905112
- FOXO1 (forkhead box O1): IEP PMID:30009772
- C1QC (complement C1q C chain): EXP from CTD PMID:35789393
- LBP (lipopolysaccharide binding protein): treatment, ISO PMID:23277536
- CCR5 (C-C motif chemokine receptor 5): disease progression, ISO PMID:27859576
- ARRB2 (arrestin beta 2): IEP PMID:33871024 | ameliorates, ISO PMID:33871024
- STAT4 (signal transducer and activator of transcription 4): ISO PMID:18296740
- FKBP5 (FKBP prolyl isomerase 5): IEP PMID:33710653 | ameliorates, ISO PMID:33710653
- RELA (RELA proto-oncogene, NF-kB subunit): treatment, ISO PMID:29399060; ISO PMID:31116255
- CCL2 (C-C motif chemokine ligand 2): treatment, ISO PMID:25557254; ISO PMID:30611703
- CD68 (CD68 molecule): treatment, ISO PMID:23277536; ISO PMID:29399060
- CTSB (cathepsin B): ISO PMID:17850215
- SOD1 (superoxide dismutase 1): EXP from CTD PMID:19951287
- MIR155 (microRNA 155): ISO PMID:26867493
- ATG7 (autophagy related 7): ameliorates, ISO PMID:34303881 | exacerbates, ISO PMID:31235522
- SERPINF1 (serpin family F member 1): ISO PMID:18996124
- CYP2E1 (cytochrome P450 family 2 subfamily E member 1): EXP from CTD PMID:26428356; ISO PMID:24064383; ISO PMID:25583360
- UBD (ubiquitin like modifier D): IEP PMID:30009772
- TLR4 (toll like receptor 4): severity, ISO PMID:21463341; ISO PMID:29884546 | treatment, ISO PMID:23277536
- ADIPOQ (adiponectin, C1Q and collagen domain containing): IEP PMID:16115302
- CXCL1 (C-X-C motif chemokine ligand 1): ameliorates, ISO PMID:33710653
- HMGCR (3-hydroxy-3-methylglutaryl-CoA reductase): treatment, ISO PMID:24814604
- NR1H3 (nuclear receptor subfamily 1 group H member 3): severity, ISO PMID:36653797 | treatment, ISO PMID:26256083
- TEAD1 (TEA domain transcription factor 1): ameliorates, ISO PMID:33710653
- PPARGC1A (PPARG coactivator 1 alpha): treatment, ISO PMID:24814604
- ADRA2A (adrenoceptor alpha 2A): IEP PMID:30009772
- SCARB1 (scavenger receptor class B member 1): treatment, ISO PMID:24814604
- C3 (complement C3): ameliorates, ISO PMID:17321001 | severity, ISO PMID:36653797
- PPARA (peroxisome proliferator activated receptor alpha): EXP from CTD PMID:18703563
- TNF (tumor necrosis factor): susceptibility, IAGP PMID:9214463 | treatment, ISO PMID:20143470; ISO PMID:29399060
- SOD2 (superoxide dismutase 2): ISO PMID:11477087
- OCLN (occludin): treatment, ISO PMID:31116255
- REN (renin): severity, ISO PMID:36653797
- SERPINE1 (serpin family E member 1): ISO PMID:25561792
- AR (androgen receptor): severity, ISO PMID:11447013
- TJP1 (tight junction protein 1): treatment, ISO PMID:23277536
- ADIPOR2 (adiponectin receptor 2): treatment, ISO PMID:18755807; ISO PMID:22013387; ISO PMID:26115886; 1 more
- ALDH2 (aldehyde dehydrogenase 2 family member): ISO PMID:17058263 | susceptibility, IAGP PMID:29063269 | treatment, ISO PMID:29156373
- TLR2 (toll like receptor 2): treatment, ISO PMID:23277536
- NLRC5 (NLR family CARD domain containing 5): EXP from CTD PMID:36708882
- PPARGC1B (PPARG coactivator 1 beta): treatment, ISO PMID:24814604
- CD36 (CD36 molecule (CD36 blood group)): ISO PMID:24280415
- KLF5 (KLF transcription factor 5): severity, ISO PMID:36653797
- CCR2 (C-C motif chemokine receptor 2): treatment, ISO PMID:25557254
- HAMP (hepcidin antimicrobial peptide): ISO PMID:19253830
- PEMT (phosphatidylethanolamine N-methyltransferase): ISO PMID:17156888
- CRP (C-reactive protein): ISO PMID:21806828
- LDLR (low density lipoprotein receptor): IEP PMID:20028367
- CD14 (CD14 molecule): treatment, ISO PMID:23277536
- SREBF2 (sterol regulatory element binding transcription factor 2): treatment, ISO PMID:24814604
- CA3 (carbonic anhydrase 3): ISO PMID:23083309
- TGFB1 (transforming growth factor beta 1): treatment, ISO PMID:29399060
- CPT1A (carnitine palmitoyltransferase 1A): treatment, ISO PMID:24814604
- AKT1 (AKT serine/threonine kinase 1): treatment, ISO PMID:28987868
- BHMT (betaine--homocysteine S-methyltransferase): ISO PMID:23083309
